Organism: Xenopus laevis
Source: Gene Ontology annotations
Aspect: biological process
Evidence codes: IEA electronic annotation

Genes annotated directly: acts upstream of or within, IEA (7):
elovl1.L, elovl1.S, elovl4.S, elovl5.L, elovl5.S, elovl7.L, elovl7.S

GO term: long-chain fatty-acyl-CoA biosynthetic process
The chemical reactions and pathways resulting in the formation of a long-chain fatty-acyl-CoA any derivative of coenzyme A in which the sulfhydryl group is in a thioester linkage with a long-chain fatty-acyl group. A long-chain fatty acid has an aliphatic tail containing 13 to 22 carbons.
Identifier: GO:0035338
Synonyms: long-chain fatty acyl CoA biosynthetic process; long-chain fatty-acyl-CoA anabolism; long-chain fatty-acyl-CoA biosynthesis; long-chain fatty-acyl-CoA formation; long-chain fatty-acyl-CoA synthesis
Parent terms: is a long-chain fatty-acyl-CoA metabolic process; is a fatty-acyl-CoA biosynthetic process
